Curated gene-disease associations, Comparative Toxicogenomics Database
Organism: Homo sapiens
Each line gives the genes, then the name.

COL1A1 (OMIM 114000) -> Hyperostosis, Cortical, Congenital
AHR (PMID 23337360); CYP1A1 (PMID 24893714); TNFRSF1A (PMID 10781441) -> Hyperoxia
CASR (PMID 11589681, 9011580); CCND1 (PMID 21541686); PTH1R (PMID 11014383) -> Hyperparathyroidism
CDC73 (OMIM 145000); MEN1 (OMIM 145000) -> Hyperparathyroidism 1
CDC73 (OMIM 145001) -> Hyperparathyroidism 2
CASR (PMID 7916660) -> Hyperparathyroidism, Neonatal Severe Primary
GCH1 (OMIM 233910) -> Hyperphenylalaninemia, BH4-Deficient, B
INS (OMIM 616214) -> Hyperproinsulinemia
ALDH4A1 (PMID 25641190) -> Hyperprolinemia type 2
ALB (PMID 19376187) -> Hypersensitivity, Delayed
FAS (PMID 15877736) -> Hypersplenism
EFNB1 (PMID 15166289) -> Hypertelorism
SPECC1L (OMIM 145420) -> Hypertelorism with esophageal abnormality and hypospadias
IRX5 (OMIM 611174) -> Hypertelorism, Severe, With Midface Prominence, Myopia, Mental Retardation, And Bone Fragility
KCNMB1 (OMIM 608622) -> Hypertension, Diastolic, Resistance to
NR3C2 (OMIM 605115) -> Hypertension, Early-Onset, Autosomal Dominant, with Severe Exacerbation in Pregnancy
HP (PMID 16597321); NOS3 (PMID 11745998) -> Hypertension, Pregnancy-Induced
AGT (PMID 8763405); MYH9 (PMID 18794856); NPPA (PMID 8763405) -> Hypertension, Renal
NOS3 (PMID 18641695) -> Hypertension, Renovascular
GPX1 (PMID 34082047) -> Hyperthermia
TSHR (OMIM 603373) -> Hyperthyroidism, Familial Gestational
TSHR (OMIM 609152) -> Hyperthyroidism, Nonautoimmune
DIO1 (PMID 3346351) -> Hyperthyroxinemia
ALB (PMID 8048949, 8064810, 9329347) -> Hyperthyroxinemia, Familial Dysalbuminemic
SLC29A3 (PMID 19336477, 20140240) -> Hypertrichosis
ABCA5 (OMIM 135400) -> Hypertrichosis Terminalis, Generalized, with or without Gingival Hyperplasia
REN (OMIM 613092) -> Hyperuricemic Nephropathy, Familial Juvenile 2
AHR (PMID 21115475); VAV3 (PMID 21115475) -> Hyperventilation
ADIPOQ (OMIM 612556) -> Hypoadiponectinemia
NR0B1 (PMID 12519885, 7990958); SAMD9 (PMID 27182967) -> Hypoadrenocorticism, Familial
ALB (PMID 10337936); IL6 (PMID 15044820); TNFRSF1B (PMID 15044820) -> Hypoalbuminemia
CYP11B2 (PMID 11238478) -> Hypoaldosteronism
ABCA1 (OMIM 604091) -> Hypoalphalipoproteinemias
APOB (OMIM 615558) -> Hypobetalipoproteinemia, Familial, 1
ANGPTL3 (OMIM 605019) -> Hypobetalipoproteinemia, Familial, 2
APOB (PMID 2567736, 2843815, 3473077) -> Hypobetalipoproteinemia, Familial, Apolipoprotein B
CASR (PMID 11701698, 7874174); POMC (PMID 3017235); PTH (PMID 11701698, 11770836) -> Hypocalcemia
CASR (OMIM 601198) -> Hypocalcemia, Autosomal Dominant, with Bartter Syndrome
CASR (PMID 7916660) -> Hypocalciuric hypercalcemia, familial, type 1
GNA11 (OMIM 145981) -> Hypocalciuric hypercalcemia, familial, type 2
